Organism: Homo sapiens
Source: GTRD 20.06 (part 6 of 7)
Method: at least one ChIP-seq meta-cluster of the factor in the promoter, -1000 to +100 bp from the transcription start site

Bound genes, continued:
PHKA2, PHKB, PHLDA1, PHLDB1, PHLDB2, PHLDB3, PHLPP1, PHLPP2, PHOSPHO1, PHOSPHO2, PHPT1, PHRF1, PHTF1, PHTF2, PHYH, PHYHIP, PHYKPL, PI16, PI4K2B, PI4KA, PI4KB, PIANP, PIAS1, PIAS2, PIAS3,
PIAS4, PIBF1, PICALM, PICART1, PICK1, PIDD1, PIERCE1, PIERCE2, PIEZO1, PIEZO2, PIF1, PIGA, PIGB, PIGBOS1, PIGC, PIGF, PIGG, PIGH, PIGK, PIGL, PIGM, PIGN, PIGO, PIGO-AS1, PIGP,
PIGQ, PIGS, PIGT, PIGU, PIGV, PIGW, PIGX, PIGZ, PIH1D1, PIH1D2, PIK3AP1, PIK3C2A, PIK3C2B, PIK3C3, PIK3CA, PIK3CA-DT, PIK3CB, PIK3CD, PIK3CD-AS1, PIK3CD-AS2, PIK3CG, PIK3IP1, PIK3R1, PIK3R2, PIK3R3,
PIK3R4, PIK3R5, PIKFYVE, PILRA, PILRB, PIM1, PIM2, PIM3, PIMREG, PIN1, PIN1-DT, PINLYP, PINX1, PIP4K2A, PIP4K2B, PIP4K2C, PIP4P1, PIP4P2, PIP5K1A, PIP5K1B, PIP5K1C, PIP5KL1, PIPOX, PISD, PITHD1,
PITPNA, PITPNA-AS1, PITPNB, PITPNC1, PITPNM1, PITPNM2, PITPNM3, PITRM1, PITX1, PITX1-AS1, PITX2, PITX3, PIWIL2, PJA1, PJA2, PJVK, PKD1, PKD1L1, PKD1L3, PKD1P3, PKD1P6, PKD2, PKD2L2, PKDCC, PKHD1L1,
PKIA, PKIB, PKIG, PKLR, PKM, PKMYT1, PKN1, PKN2, PKN2-AS1, PKN3, PKNOX1, PKP2, PKP3, PKP4, PLA2G12A, PLA2G15, PLA2G1B, PLA2G2D, PLA2G4C, PLA2G4D, PLA2G4E-AS1, PLA2G6, PLAA, PLAAT4, PLAAT5,
PLAC8, PLAC9, PLAG1, PLAGL2, PLAT, PLAU, PLAUR, PLBD1-AS1, PLBD2, PLCB2, PLCB3, PLCD1, PLCD3, PLCG1, PLCH1, PLCH2, PLCL1, PLCL2, PLCXD1, PLCXD2, PLD2, PLD3, PLD4, PLD6, PLEC,
PLEK, PLEK2, PLEKHA1, PLEKHA2, PLEKHA3, PLEKHA4, PLEKHA6, PLEKHA7, PLEKHA8, PLEKHA8P1, PLEKHB1, PLEKHB2, PLEKHF1, PLEKHF2, PLEKHG1, PLEKHG2, PLEKHG3, PLEKHG4, PLEKHG5, PLEKHG6, PLEKHH1, PLEKHH3, PLEKHJ1, PLEKHM1, PLEKHM1P1,
PLEKHM2, PLEKHM3, PLEKHO1, PLEKHO2, PLG, PLGRKT, PLIN2, PLIN3, PLK1, PLK2, PLK3, PLK4, PLOD1, PLOD2, PLOD3, PLP2, PLPBP, PLPP1, PLPP5, PLPP6, PLPP7, PLPPR1, PLRG1, PLS1, PLSCR1,
PLSCR2, PLSCR4, PLSCR5, PLTP, PLXDC1, PLXNA2, PLXNA3, PLXNB1, PLXNB2, PLXNB3, PLXNC1, PLXND1, PM20D1, PM20D2, PMAIP1, PMEL, PMEPA1, PMF1, PMF1-BGLAP, PMFBP1, PML, PMM1, PMPCA, PMPCB, PMS1,
PMS2, PMS2CL, PMS2P3, PMS2P4, PMVK, PNISR, PNKD, PNKP, PNLIPRP1, PNMA1, PNMA8B, PNMT, PNN, PNO1, PNOC, PNP, PNPLA2, PNPLA4, PNPLA6, PNPLA7, PNPLA8, PNPO, PNPT1, PNRC1, PNRC1-DT,
PNRC2, POC1A, POC1B-GALNT4, POC5, PODNL1, PODXL, PODXL2, POFUT1, POFUT2, POFUT3, POFUT4, POGK, POGLUT1, POGLUT2, POGZ, POLA1, POLA2, POLB, POLD1, POLD2, POLD3, POLD4, POLDIP2, POLDIP3, POLE,
POLE2, POLE3, POLE4, POLG, POLG-DT, POLG2, POLH, POLI, POLK, POLL, POLM, POLN, POLQ, POLR1A, POLR1B, POLR1C, POLR1E, POLR1F, POLR1G, POLR1H, POLR1HASP, POLR2B, POLR2C, POLR2D, POLR2E,
POLR2F, POLR2F-AS1, POLR2G, POLR2H, POLR2I, POLR2J, POLR2J2, POLR2J2-UPK3BL1, POLR2J3-UPK3BL2, POLR2J4, POLR2K, POLR2L, POLR2M, POLR3A, POLR3B, POLR3C, POLR3D, POLR3E, POLR3F, POLR3G, POLR3GL, POLR3H, POLR3K, POLRMT, POLRMTP1,
POM121, POM121C, POMGNT1, POMGNT2, POMK, POMP, POMT1, POMT2, POMZP3, PON1, PON2, POP1, POP4, POP5, POP7, POPDC1, POPDC1-AS1, POR, PORCN, POT1, POU2AF1, POU2AF3, POU2F1, POU2F2, POU2F3,
POU3F1, POU4F1, POU6F1, POU6F2, PPA1, PPA2, PPAN, PPAN-P2RY11, PPARA, PPARD, PPARGC1A, PPARGC1B, PPAT, PPCDC, PPCS, PPEF1, PPEF2, PPFIA1, PPFIA3, PPFIBP1, PPFIBP2, PPHLN1, PPIA, PPIAP39, PPIAP51,
PPIAP63, PPIAP68, PPIB, PPIC, PPID, PPIE, PPIF, PPIG, PPIH, PPIL1, PPIL2, PPIL3, PPIL4, PPIL6, PPIP5K2, PPL, PPM1A, PPM1B, PPM1D, PPM1E, PPM1F, PPM1G, PPM1H, PPM1J, PPM1K,
PPM1K-DT, PPM1L, PPM1M, PPM1N, PPME1, PPOX, PPP1CA, PPP1CB, PPP1CC, PPP1R10, PPP1R11, PPP1R12A, PPP1R12A-AS1, PPP1R12B, PPP1R12C, PPP1R13B, PPP1R13B-DT, PPP1R13L, PPP1R14B, PPP1R14B-AS1, PPP1R14D, PPP1R15A, PPP1R15B, PPP1R16A, PPP1R16B,
PPP1R18, PPP1R1C, PPP1R2, PPP1R21, PPP1R26, PPP1R35, PPP1R35-AS1, PPP1R37, PPP1R3B, PPP1R3C, PPP1R3D, PPP1R3E, PPP1R3F, PPP1R7, PPP1R8, PPP1R9A, PPP1R9B, PPP2CA, PPP2CB, PPP2R1A, PPP2R1B, PPP2R2A, PPP2R2D, PPP2R3B, PPP2R3C,
PPP2R5A, PPP2R5B, PPP2R5C, PPP2R5CP, PPP2R5D, PPP2R5E, PPP3CA, PPP3CA-DT, PPP3CB, PPP3CB-AS1, PPP3CC, PPP3R1, PPP4C, PPP4R1, PPP4R2, PPP4R3A, PPP4R3B, PPP4R3B-DT, PPP5C, PPP5D1P, PPP6C, PPP6R1, PPP6R2, PPP6R3, PPRC1,
PPT1, PPT2, PPT2-EGFL8, PPTC7, PPWD1, PQBP1, PRADC1, PRAF2, PRAG1, PRAME, PRAME-AS, PRAMENP, PRANCR, PRC1, PRCC, PRCD, PRCP, PRDM1, PRDM10, PRDM10-DT, PRDM11, PRDM15, PRDM2, PRDM4, PRDM5,
PRDM6, PRDM8, PRDX1, PRDX2, PRDX3, PRDX4, PRDX5, PRDX6, PREB, PRECSIT, PRELID1, PRELID1P7, PRELID2, PRELID3A, PRELID3B, PRELP, PREP, PREPL, PREX1, PRH1, PRH1-PRR4, PRICKLE1, PRICKLE2, PRICKLE3, PRIM1,
PRIM2, PRIMPOL, PRKAA1, PRKAB1, PRKAB1-AS1, PRKAB2, PRKACA, PRKACB, PRKAG1, PRKAG2, PRKAR1A, PRKAR1B, PRKAR2A, PRKAR2A-AS1, PRKAR2B, PRKCA, PRKCB, PRKCD, PRKCE, PRKCH, PRKCI, PRKCQ, PRKCQ-AS1, PRKCSH, PRKCZ,
PRKCZ-DT, PRKD1, PRKD2, PRKD3, PRKD3-DT, PRKDC, PRKG1-AS1, PRKN, PRKRA, PRKRIP1, PRKY, PRLHR, PRLR, PRM3, PRMT1, PRMT2, PRMT2IP, PRMT3, PRMT5, PRMT5-DT, PRMT6, PRMT7, PRMT9, PRND, PRNP,
PRNT, PRO1804, PROC, PROCA1, PRODH2, PROK1, PROM1, PRORP, PRORSD1P, PROS1, PROSER1, PROSER2, PROSER3, PROX1, PROX1-AS1, PRP4K, PRPF18, PRPF19, PRPF3, PRPF31, PRPF38A, PRPF38B, PRPF39, PRPF39-DT, PRPF4,
PRPF40A, PRPF40B, PRPF6, PRPS1, PRPS2, PRPSAP1, PRPSAP2, PRR11, PRR12, PRR13, PRR14, PRR14L, PRR15, PRR3, PRR4, PRR5, PRR7, PRRC1, PRRC2A, PRRC2B, PRRC2C, PRRG2, PRRG4, PRRT1, PRRT1B,
PRRT2, PRRT3-AS1, PRSS12, PRSS2, PRSS27, PRSS36, PRTG, PRUNE1, PRUNE2, PRXL2B, PRXL2C, PSAP, PSAT1, PSCA, PSD, PSD3, PSD4, PSEN1, PSEN2, PSENEN, PSG7, PSIP1, PSKH1, PSKH2, PSMA1,
PSMA2, PSMA2P3, PSMA3, PSMA3-AS1, PSMA4, PSMA5, PSMA6, PSMA7, PSMA8, PSMB1, PSMB10, PSMB3, PSMB4, PSMB5, PSMB6, PSMB7, PSMB8, PSMB8-AS1, PSMB9, PSMC1, PSMC2, PSMC3, PSMC3IP, PSMC4, PSMC5,
PSMC6, PSMD1, PSMD10, PSMD11, PSMD12, PSMD13, PSMD14, PSMD14-DT, PSMD2, PSMD3, PSMD4, PSMD5, PSMD6, PSMD7, PSMD7-DT, PSMD8, PSMD9, PSME1, PSME2, PSME2P3, PSME3, PSME3IP1, PSME4, PSMF1, PSMG1,
PSMG2, PSMG3, PSMG3-AS1, PSMG4, PSORS1C1, PSPC1, PSPH, PSRC1, PSTK, PSTPIP1, PTAFR, PTAR1, PTBP1, PTBP2, PTBP3, PTCD1, PTCD2, PTCD3, PTCH1, PTCRA, PTDSS1, PTDSS2, PTEN, PTER, PTGER4,
PTGES2, PTGES2-DT, PTGES3, PTGES3L, PTGES3L-AARSD1, PTGES3P4, PTGIR, PTGR1, PTGR2, PTGR3, PTGS1, PTH1R, PTHLH, PTK2, PTK2B, PTK6, PTK7, PTMA, PTMS, PTOV1, PTOV1-AS1, PTP4A1, PTP4A2, PTPA, PTPDC1,
PTPMT1, PTPN1, PTPN11, PTPN12, PTPN13, PTPN18, PTPN2, PTPN21, PTPN22, PTPN23, PTPN23-DT, PTPN4, PTPN6, PTPN7, PTPN9, PTPRA, PTPRC, PTPRCAP, PTPRD, PTPRE, PTPRG, PTPRJ, PTPRK, PTPRM, PTPRN,
PTPRN2, PTPRO, PTPRS, PTPRU, PTPRZ1, PTRH1, PTRH2, PTRHD1, PTTG1, PTTG1IP, PUDP, PUF60, PUM1, PUM2, PUM3, PURA, PURB, PURG, PURPL, PUS1, PUS10, PUS3, PUS7, PUS7L, PUSL1,
PVRIG, PVT1, PWP1, PWWP2A, PWWP2B, PWWP3A, PXDC1, PXK, PXMP2, PXMP4, PXN, PXN-AS1, PXT1, PXYLP1, PYCARD, PYCARD-AS1, PYCR1, PYCR2, PYCR3, PYGB, PYGL, PYGO1, PYGO2, PYM1, PYROXD1,
PYROXD2, PYURF, QARS1, QDPR, QKI, QNG1, QPCTL, QRICH1, QRICH2, QRSL1, QSER1, QSOX1, QSOX2, QTGAL, QTMAN, QTMAN-AS1, QTRT1, QTRT2, R3HCC1, R3HCC1L, R3HDM1, R3HDM2, R3HDM2-DT, R3HDM4, RAB10,
RAB11A, RAB11B, RAB11B-AS1, RAB11FIP1, RAB11FIP2, RAB11FIP3, RAB11FIP4, RAB11FIP5, RAB12, RAB13, RAB14, RAB15, RAB17, RAB17-DT, RAB18, RAB1A, RAB1B, RAB20, RAB21, RAB22A, RAB23, RAB24, RAB26, RAB27A, RAB28,
RAB29, RAB2A, RAB2B, RAB30, RAB30-DT, RAB31, RAB32, RAB33A, RAB33B, RAB33B-AS1, RAB35, RAB35-AS1, RAB37, RAB39A, RAB39B, RAB3A, RAB3C, RAB3D, RAB3GAP2, RAB3IL1, RAB3IP, RAB3IP-DT, RAB40B, RAB40C, RAB43,
RAB44, RAB4A, RAB4A-AS1, RAB4B, RAB5A, RAB5B, RAB5C, RAB5IF, RAB6A, RAB7A, RAB8A, RAB8B, RABAC1, RABEP1, RABEP2, RABEPK, RABGAP1, RABGAP1L, RABGAP1L-AS1, RABGAP1L-DT, RABGEF1, RABGGTA, RABGGTB, RABL2A, RABL2B,
RABL3, RABL6, RAC1, RAC2, RAC3, RACGAP1, RACK1, RAD1, RAD17, RAD18, RAD21, RAD21-AS1, RAD23A, RAD23B, RAD50, RAD51, RAD51-AS1, RAD51AP1, RAD51AP2, RAD51B, RAD51C, RAD51D, RAD52, RAD54B, RAD54L,
RAD9A, RAD9B, RADIL, RADX, RAE1, RAET1G, RAET1K, RAF1, RAG1, RAI1, RAI14, RALA, RALB, RALBP1, RALGAPA1, RALGAPA2, RALGAPB, RALGDS, RALGPS1, RALGPS2, RALY, RAMAC, RAMP1, RAMP2, RAMP2-AS1,
RAN, RANBP1, RANBP10, RANBP2, RANBP3, RANBP3-DT, RANBP6, RANBP9, RANGAP1, RANGRF, RAP1A, RAP1B, RAP1GAP, RAP1GAP2, RAP1GDS1, RAP2A, RAP2B, RAP2C, RAP2C-AS1, RAPGEF1, RAPGEF2, RAPGEF3, RAPGEF5, RAPGEF6, RAPH1,
RARA, RARG, RARRES2, RARS1, RARS2, RASA1, RASA2, RASA2-IT1, RASA3, RASA4, RASAL1, RASAL2, RASAL2-AS1, RASD1, RASGEF1B, RASGRF1, RASGRF2, RASGRP1, RASGRP2, RASGRP3, RASIP1, RASL10B, RASL11A, RASSF1, RASSF1-AS1,
RASSF2, RASSF3, RASSF3-AS1, RASSF4, RASSF5, RASSF6, RASSF7, RASSF8-AS1, RAVER1, RB1, RB1-DT, RB1CC1, RBAK, RBAK-RBAKDN, RBBP4, RBBP5, RBBP6, RBBP7, RBBP8, RBBP9, RBCK1, RBFA, RBFOX2, RBIS, RBKS,
RBL1, RBL2, RBM10, RBM11, RBM12, RBM12B, RBM12B-DT, RBM14, RBM14-RBM4, RBM15, RBM15-AS1, RBM15B, RBM17, RBM18, RBM19, RBM20, RBM22, RBM23, RBM25, RBM26, RBM26-AS1, RBM27, RBM27-POU4F3, RBM28, RBM3,
RBM33, RBM33-DT, RBM34, RBM38, RBM39, RBM4, RBM41, RBM42, RBM43, RBM45, RBM47, RBM48, RBM4B, RBM5, RBM6, RBM7, RBM8A, RBMS1, RBMS3, RBMS3-AS3, RBMX, RBMX2, RBMXL1, RBP4, RBPJ,
RBPMS, RBPMS-AS1, RBSN, RBX1, RC3H1, RC3H1-DT, RC3H2, RCAN1, RCAN2, RCAN2-DT, RCAN3, RCBTB1, RCBTB2, RCC1, RCC1L, RCC2, RCCD1, RCE1, RCHY1, RCL1, RCN1, RCN2, RCN3, RCOR1, RCOR2,
RCOR3, RCSD1, RDH10, RDH10-AS1, RDH11, RDH13, RDH14, RDX, RECK, RECQL, RECQL4, RECQL5, REEP2, REEP3, REEP4, REEP5, REEP6, REL, REL-DT, RELA, RELB, RELCH, RELL1, RELL2, RELN,
RELT, REPIN1, REPIN1-AS1, REPS1, RER1, RERE, RERG, RERG-AS1, RERGL, RESF1, RESP18, REST, RETREG1, RETREG1-AS1, RETREG2, RETREG3, RETSAT, REV1, REV3L, REX1BD, REXO1, REXO2, REXO4, REXO5, RF02164,
RFC1, RFC2, RFC3, RFC4, RFC5, RFESD, RFFL, RFK, RFNG, RFPL2, RFT1, RFTN1, RFWD3, RFX1, RFX2, RFX3, RFX4, RFX5, RFX5-AS1, RFX7, RFXANK, RFXAP, RGCC, RGL1, RGL2,
RGL4, RGMB, RGMB-AS1, RGN, RGP1, RGPD8, RGS1, RGS10, RGS11, RGS12, RGS13, RGS14, RGS16, RGS18, RGS19, RGS2, RGS20, RGS22, RGS3, RGS4, RGS5, RGS6, RGS8, RGS9, RGS9BP,
RHBDD1, RHBDD2, RHBDD3, RHBDF1, RHBDF2, RHBDL1, RHBDL3, RHBG, RHCE, RHCG, RHEB, RHEBL1, RHEX, RHNO1, RHOA, RHOB, RHOBTB1, RHOBTB2, RHOBTB2-AS1, RHOBTB3, RHOC, RHOD, RHOF, RHOG, RHOH,
RHOJ, RHOQ, RHOT1, RHOT2, RHOXF1-AS1, RHPN1, RHPN1-AS1, RHPN2, RIBC2, RIC1, RIC3, RIC3-DT, RIC8A, RIC8B, RICTOR, RIDA, RIF1, RIGI, RILP, RILPL1, RILPL2, RIMKLB, RIMOC1, RIMS2, RIN1,
RIN2, RING1, RINL, RINT1, RIOK1, RIOK2, RIOK3, RIOX1, RIOX2, RIPK1, RIPK2, RIPK3, RIPK4, RIPOR1, RIPOR2, RIT1, RITA1, RLF, RLIG1, RLIM, RMC1, RMDN1, RMDN2, RMDN3, RMI1,
RMI2, RMND1, RMND5A, RMND5B, RMP24, RMP24P1, RMP64, RMRP, RN7SK, RN7SKP114, RN7SKP135, RN7SKP141, RN7SKP175, RN7SKP179, RN7SKP190, RN7SKP260, RN7SKP279, RN7SKP34, RN7SKP46, RN7SKP50, RN7SKP80, RN7SKP9, RN7SKP92, RN7SL1, RN7SL116P,
RN7SL127P, RN7SL145P, RN7SL160P, RN7SL2, RN7SL210P, RN7SL211P, RN7SL297P, RN7SL3, RN7SL306P, RN7SL328P, RN7SL346P, RN7SL363P, RN7SL36P, RN7SL382P, RN7SL38P, RN7SL429P, RN7SL473P, RN7SL492P, RN7SL494P, RN7SL496P, RN7SL521P, RN7SL525P, RN7SL551P, RN7SL552P, RN7SL556P,
RN7SL564P, RN7SL592P, RN7SL615P, RN7SL652P, RN7SL657P, RN7SL688P, RN7SL692P, RN7SL698P, RN7SL736P, RN7SL774P, RN7SL784P, RN7SL820P, RN7SL832P, RNA5S11, RNA5S12, RNA5S17, RNA5SP146, RNA5SP152, RNA5SP155, RNA5SP158, RNA5SP162, RNA5SP21, RNA5SP221, RNA5SP237, RNA5SP242,
RNA5SP243, RNA5SP279, RNA5SP283, RNA5SP324, RNA5SP331, RNA5SP347, RNA5SP352, RNA5SP357, RNA5SP359, RNA5SP371, RNA5SP382, RNA5SP40, RNA5SP42, RNA5SP48, RNA5SP492, RNA5SP508, RNA5SP532, RNA5SP60, RNA5SP95, RNASE11, RNASE4, RNASE6, RNASE8, RNASEH1, RNASEH1-DT,
RNASEH2A, RNASEH2B, RNASEH2C, RNASEK, RNASEK-C17orf49, RNASET2, RND1, RND2, RND3, RNF10, RNF103, RNF103-CHMP3, RNF11, RNF111, RNF113A, RNF114, RNF115, RNF121, RNF122, RNF123, RNF125, RNF126, RNF128, RNF13, RNF130,
RNF135, RNF138, RNF139, RNF139-DT, RNF14, RNF141, RNF144A, RNF144B, RNF145, RNF146, RNF149, RNF14P2, RNF157-AS1, RNF166, RNF167, RNF168, RNF169, RNF170, RNF175, RNF185, RNF186, RNF187, RNF19A, RNF19B, RNF2,
RNF20, RNF207, RNF208, RNF212, RNF213, RNF213-AS1, RNF214, RNF215, RNF216, RNF216-IT1, RNF216P1, RNF217, RNF220, RNF227, RNF24, RNF25, RNF26, RNF31, RNF32, RNF34, RNF38, RNF4, RNF40, RNF41, RNF43,
RNF44, RNF5, RNF6, RNF7, RNF8, RNFT1, RNFT1-DT, RNFT2, RNGTT, RNH1, RNLS, RNMT, RNPC3, RNPC3-DT, RNPEP, RNPEPL1, RNPS1, RNU1-1, RNU1-19P, RNU1-38P, RNU11, RNU12, RNU2-17P, RNU2-2, RNU2-37P,
RNU2-60P, RNU2-63P, RNU2-6P, RNU4-1, RNU4-17P, RNU4-2, RNU4-38P, RNU4-68P, RNU4-83P, RNU4ATAC, RNU4ATAC11P, RNU4ATAC16P, RNU4ATAC18P, RNU4ATAC2P, RNU5A-1, RNU5A-8P, RNU5B-1, RNU5D-1, RNU5E-1, RNU5E-6P, RNU5F-1, RNU6-1, RNU6-1018P, RNU6-1020P, RNU6-1025P,
RNU6-1031P, RNU6-1081P, RNU6-1096P, RNU6-1105P, RNU6-1106P, RNU6-112P, RNU6-1158P, RNU6-1191P, RNU6-1209P, RNU6-1223P, RNU6-1224P, RNU6-1227P, RNU6-1262P, RNU6-1276P, RNU6-1284P, RNU6-1299P, RNU6-1300P, RNU6-1306P, RNU6-1309P, RNU6-1328P, RNU6-142P, RNU6-144P, RNU6-163P, RNU6-181P, RNU6-2,
RNU6-230P, RNU6-237P, RNU6-260P, RNU6-268P, RNU6-269P, RNU6-272P, RNU6-283P, RNU6-316P, RNU6-317P, RNU6-323P, RNU6-343P, RNU6-354P, RNU6-363P, RNU6-418P, RNU6-433P, RNU6-450P, RNU6-454P, RNU6-490P, RNU6-517P, RNU6-535P, RNU6-53P, RNU6-553P, RNU6-559P, RNU6-563P, RNU6-565P,
RNU6-588P, RNU6-611P, RNU6-617P, RNU6-638P, RNU6-645P, RNU6-669P, RNU6-678P, RNU6-681P, RNU6-693P, RNU6-696P, RNU6-7, RNU6-728P, RNU6-730P, RNU6-735P, RNU6-745P, RNU6-761P, RNU6-784P, RNU6-797P, RNU6-8, RNU6-821P, RNU6-867P, RNU6-874P, RNU6-879P, RNU6-883P, RNU6-89P,
RNU6-9, RNU6-918P, RNU6-927P, RNU6-92P, RNU6-946P, RNU6-992P, RNU6ATAC, RNU6ATAC32P, RNU7-1, RNU7-143P, RNU7-160P, RNU7-183P, RNU7-23P, RNU7-27P, RNU7-47P, RNU7-60P, RNU7-70P, RNU7-8P, RNVU1-14, RNVU1-15, RNVU1-19, RNVU1-2, RNVU1-21, RNVU1-22, RNVU1-26,
RNVU1-27, RNVU1-28, RNVU1-2A, RNVU1-3, RNVU1-31, RNVU1-4, RNVU1-6, RNY1, RNY1P11, RNY3, RNY4, RNY4P10, RO60, ROBO1, ROBO2, ROBO3, ROBO4, ROCK1, ROCK1P1, ROCK2, ROGDI, ROM1, ROMO1, ROPN1L, ROR1,
RORA, RORA-AS1, RORC, RP1, RP2, RP9, RP9P, RPA1, RPA2, RPA3, RPAIN, RPAP1, RPAP2, RPAP3, RPEL1, RPF2, RPGR, RPGRIP1, RPGRIP1L, RPH3A, RPH3AL, RPIA, RPL10, RPL10A, RPL10P15,
RPL11, RPL12, RPL12P12, RPL12P3, RPL13, RPL13A, RPL13AP11, RPL13AP27, RPL13P, RPL13P4, RPL13P5, RPL14, RPL15, RPL17, RPL17-C18orf32, RPL17P15, RPL17P33, RPL17P43, RPL17P5, RPL18, RPL18A, RPL18AP5, RPL19, RPL19P3, RPL21,
RPL21P122, RPL21P128, RPL21P25, RPL21P42, RPL21P43, RPL21P8, RPL22, RPL22L1, RPL23, RPL23A, RPL23AP21, RPL23AP43, RPL23AP5, RPL23AP55, RPL23AP7, RPL23AP79, RPL23AP82, RPL24, RPL26, RPL26L1, RPL26L1-AS1, RPL26P5, RPL27, RPL27A, RPL28,
RPL29, RPL3, RPL30, RPL30P12, RPL31, RPL32, RPL32P23, RPL32P27, RPL32P3, RPL34, RPL34-DT, RPL34P18, RPL34P29, RPL34P35, RPL35, RPL35A, RPL35AP, RPL35AP14, RPL35AP17, RPL36, RPL36A, RPL36A-HNRNPH2, RPL36AL, RPL37, RPL37A,
RPL37A-DT, RPL38, RPL39, RPL39L, RPL39P28, RPL4, RPL41, RPL4P6, RPL5, RPL6, RPL7, RPL7A, RPL7AP15, RPL7AP47, RPL7AP60, RPL7AP74, RPL7AP83, RPL7L1, RPL7L1P8, RPL8, RPL8P5, RPL9, RPL9P12, RPL9P14, RPL9P24,
RPL9P32, RPLP0, RPLP0P10, RPLP1, RPLP2, RPLP2P4, RPN1, RPN2, RPP14, RPP21, RPP25L, RPP30, RPP38, RPP38-DT, RPP40, RPPH1, RPRD1A, RPRD1B, RPRD2, RPS10, RPS10-NUDT3, RPS11, RPS12, RPS13, RPS13P1,
RPS13P4, RPS14, RPS15, RPS15A, RPS15AP1, RPS15AP18, RPS16, RPS17, RPS18, RPS18P5, RPS19, RPS19BP1, RPS2, RPS20, RPS20P28, RPS20P29, RPS21, RPS21-DT, RPS21P1, RPS23, RPS24, RPS25, RPS25P10, RPS26, RPS26P12,
RPS27, RPS27A, RPS27L, RPS27P18, RPS28, RPS29, RPS29P32, RPS29P6, RPS2P1, RPS2P32, RPS2P6, RPS3, RPS3A, RPS3AP18, RPS3AP41, RPS4X, RPS4XP16, RPS4Y1, RPS5, RPS5P5, RPS6, RPS6KA1, RPS6KA2, RPS6KA2-IT1, RPS6KA3,
RPS6KA4, RPS6KA5, RPS6KB1, RPS6KB2, RPS6KL1, RPS6P16, RPS6P17, RPS6P23, RPS7, RPS8, RPS9, RPSA, RPSAP31, RPSAP5, RPSAP54, RPSAP74, RPTOR, RPUSD1, RPUSD2, RPUSD4, RRAGA, RRAGB, RRAGC, RRAGC-DT, RRAGD,
RRAS, RRAS2, RRBP1, RREB1, RRM1, RRM2, RRM2B, RRN3, RRN3P1, RRP1, RRP12, RRP15, RRP1B, RRP36, RRP7A, RRP7BP, RRP8, RRP9, RRS1, RRS1-DT, RSAD1, RSAD2, RSBN1, RSBN1L, RSF1,
RSKR, RSL1D1, RSL24D1, RSPH1, RSPH1-DT, RSPH14, RSPH3, RSPRY1, RSRC1, RSRC2, RSRP1, RSU1, RTCA, RTCB, RTEL1, RTEL1-TNFRSF6B, RTF1, RTF2, RTKN, RTKN2, RTL10, RTL5, RTL8A, RTL9, RTN2,
RTN3, RTN4, RTN4IP1, RTN4R, RTN4RL1, RTP3, RTP4, RTRAF, RTTN, RUBCN, RUBCNL, RUFY1, RUFY2, RUFY3, RUFY4, RUMY1, RUMY2, RUNDC1, RUNDC3A, RUNDC3B, RUNX1T1, RUNX3, RUSC1, RUSF1, RUSF1-DT,
RUVBL1, RUVBL1-AS1, RUVBL2, RWDD1, RWDD2A, RWDD2B, RWDD3, RWDD3-DT, RWDD4, RXRB, RXRG, RXYLT1, RYK, RYR3, S100A1, S100A10, S100A11, S100A13, S100A16, S100A2, S100PBP, S100Z, S1PR1, S1PR2, S1PR4,
S1PR5, SAA4, SAAL1, SAC3D1, SACK1A, SACK1D, SACK1E, SACK1F, SACK1G, SACK1H, SACM1L, SACS, SAE1, SAFB, SAFB2, SAG, SAILR, SALL1, SALL2, SAMD10, SAMD11, SAMD12, SAMD13, SAMD14, SAMD15,
SAMD3, SAMD4A, SAMD4B, SAMD8, SAMD9, SAMM50, SAMSN1, SAMTOR, SANBR, SAP130, SAP18, SAP30, SAP30-DT, SAP30BP, SAP30L, SAP30L-AS1, SAR1A, SAR1B, SARAF, SARDH, SARM1, SARNP, SARS1, SARS2, SART1,
SART3, SASH3, SASS6, SAT1, SAT1-DT, SATB1, SATB2, SAV1, SAXO1, SAXO2, SAXO6, SAYSD1, SBDS, SBDSP1, SBF2, SBF2-AS1, SBNO1, SBNO1-AS1, SBNO2, SBSPON, SC5D, SCAANT1, SCAF1, SCAF11, SCAF4,
SCAF8, SCAI, SCAMP1, SCAMP1-AS1, SCAMP2, SCAMP3, SCAMP4, SCAMP5, SCAND1, SCAND3, SCAND3-AS1, SCAP, SCAPER, SCARA3, SCARA5, SCARB1, SCARB2, SCARF1, SCARNA13, SCARNA16, SCARNA17, SCARNA2, SCAT1, SCAT2, SCD,
SCFD1, SCFD2, SCG2, SCG3, SCG5, SCGN, SCIMP, SCIRT, SCLT1, SCLY, SCMH1, SCMH1-DT, SCML4, SCN1B, SCN2A, SCN3A, SCN4A, SCN4B, SCN5A, SCN8A, SCN9A, SCNN1A, SCNN1G, SCO1, SCO2,
SCOC, SCP2, SCPEP1, SCRIB, SCRN1, SCRN2, SCRN3, SCRT1, SCRT2, SCTR-AS1, SCUBE1, SCYL1, SCYL2P1, SCYL3, SDAD1, SDAD1P1, SDC1, SDC2, SDC3, SDC4, SDCBP, SDCBP2, SDCBP2-AS1, SDCCAG8, SDE2,
SDF2, SDF2L1, SDF4, SDHA, SDHAF1, SDHAF2, SDHAF3, SDHAF4, SDHAP1, SDHAP2, SDHAP3, SDHAP4, SDHB, SDHC, SDHD, SDK1, SDK2, SDR16C5, SDR39U1, SDR42E1, SDSL, SEC11A, SEC11C, SEC13, SEC14L1,
SEC14L2, SEC14L5, SEC16A, SEC1P, SEC22A, SEC22B, SEC22C, SEC23A, SEC23B, SEC23IP, SEC24A, SEC24AP1, SEC24B, SEC24B-AS1, SEC24C, SEC24D, SEC31A, SEC61A1, SEC61A2, SEC61B, SEC61G, SEC61G-DT, SEC62, SEC63, SECISBP2,
SECISBP2L, SECTM1, SEH1L, SEL1L, SEL1L2, SEL1L3, SELENBP1, SELENOF, SELENOH, SELENOI, SELENOK, SELENOM, SELENOOLP, SELENOP, SELENOS, SELENOV, SELENOW, SELL, SELPLG, SEM1, SEMA3B, SEMA3C, SEMA3D, SEMA3F, SEMA3G,
SEMA4A, SEMA4B, SEMA4C, SEMA4D, SEMA4F, SEMA4G, SEMA5B, SEMA6A, SEMA6C, SEMA7A, SENCR, SENP1, SENP2, SENP3, SENP5, SENP6, SENP7, SENP8, SEPHS1, SEPSECS, SEPTIN1, SEPTIN10, SEPTIN11, SEPTIN12, SEPTIN2,
SEPTIN4-AS1, SEPTIN5, SEPTIN6, SEPTIN7, SEPTIN7-DT, SEPTIN7P1, SEPTIN7P13, SEPTIN7P2, SEPTIN7P9, SEPTIN8, SEPTIN9, SERBP1, SERF2, SERGEF, SERHL2, SERINC1, SERINC3, SERINC4, SERINC5, SERP1, SERPINA1, SERPINA10, SERPINA11, SERPINA12, SERPINA3,
SERPINA7, SERPINA9, SERPINB1, SERPINB2, SERPINB5, SERPINB6, SERPINB8, SERPINB9, SERPINE1, SERPINE2, SERPINF1, SERPINF2, SERPING1, SERPINI1, SERTAD1, SERTAD2, SERTAD3, SERTAD3-AS1, SESN1, SESN2, SESN3, SESTD1, SET, SETBP1, SETBP1-DT,
SETD1A, SETD1B, SETD2, SETD3, SETD4, SETD5, SETD6, SETD9, SETDB1, SETDB2, SETMAR, SETP11, SETX, SEZ6, SEZ6L2, SF1, SF3A1, SF3A2, SF3A3, SF3B1, SF3B2, SF3B3, SF3B4, SF3B5, SF3B6,
SFI1, SFMBT1, SFMBT2, SFN, SFPQ, SFR1, SFSWAP, SFT2D1, SFT2D2, SFT2D3, SFTA2, SFXN1, SFXN2, SFXN3, SFXN4, SFXN5, SGCB, SGCE, SGF29, SGK1, SGK2, SGK3, SGMS1, SGMS2, SGO1,
SGO2, SGPL1, SGPP1, SGPP2, SGSH, SGSM2, SGSM3, SGTA, SH2B1, SH2B2, SH2B3, SH2D2A, SH2D3C, SH2D4A, SH2D5, SH2D6, SH2D7, SH3BGR, SH3BGRL, SH3BGRL3, SH3BP1, SH3BP2, SH3BP4, SH3BP5, SH3D19,
SH3GL1, SH3GLB1, SH3GLB2, SH3KBP1, SH3PXD2A, SH3RF1, SH3RF2, SH3TC1, SH3YL1, SHANK2, SHARPIN, SHBG, SHC1, SHC2, SHC4, SHCBP1, SHF, SHFL, SHH, SHISA5, SHISA8, SHISAL2A, SHKBP1, SHLD1, SHLD2,
SHLD3, SHOC1, SHOC2, SHOX2, SHPK, SHPRH, SHQ1, SHROOM1, SIAE, SIAH1, SIAH2, SIDT1, SIDT2, SIGIRR, SIGLEC10, SIGLEC12, SIGLEC15, SIGLEC6, SIGMAR1, SIK2, SIK3, SIKE1, SIL1, SIMC1, SIN3A,
SIN3B, SINHCAF, SIPA1, SIPA1L1, SIPA1L1-AS1, SIPA1L3, SIRAL1, SIRAL2, SIRPA, SIRPB1, SIRT1, SIRT2, SIRT3, SIRT4, SIRT5, SIRT6, SIRT7, SIT1, SIVA1, SIX1, SIX4, SIX5, SKA1, SKA2, SKA3,
SKAP2, SKI, SKIC2, SKIC3, SKIC8, SKIDA1, SKIL, SKOR1-AS1, SKP1, SKP2, SLA, SLA2, SLAIN1, SLAIN2, SLAMF1, SLAMF6, SLAMF8, SLBP, SLC10A2, SLC10A3, SLC10A6, SLC10A7, SLC11A2, SLC12A1, SLC12A2,
SLC12A2-DT, SLC12A4, SLC12A5, SLC12A5-AS1, SLC12A6, SLC12A8, SLC12A9, SLC12A9-AS1, SLC13A3, SLC13A5, SLC14A1, SLC14A2, SLC15A3, SLC15A4, SLC16A1, SLC16A10, SLC16A13, SLC16A14, SLC16A3, SLC16A5, SLC16A6, SLC16A7, SLC17A1, SLC17A2, SLC17A3,
SLC17A5, SLC17A6, SLC17A9, SLC18B1, SLC19A1, SLC1A1, SLC1A4, SLC1A5, SLC20A1, SLC20A2, SLC22A10, SLC22A11, SLC22A15, SLC22A2, SLC22A20P, SLC22A23, SLC22A31, SLC22A4, SLC22A5, SLC22A8, SLC22A9, SLC23A1, SLC23A2, SLC24A1, SLC24A4,
SLC25A1, SLC25A10, SLC25A11, SLC25A12, SLC25A13, SLC25A14, SLC25A15, SLC25A16, SLC25A17, SLC25A18, SLC25A19, SLC25A20, SLC25A22, SLC25A23, SLC25A24, SLC25A25, SLC25A26, SLC25A27, SLC25A28, SLC25A29, SLC25A3, SLC25A32, SLC25A33, SLC25A35, SLC25A36,
SLC25A37, SLC25A38, SLC25A39, SLC25A4, SLC25A40, SLC25A42, SLC25A43, SLC25A44, SLC25A45, SLC25A46, SLC25A5, SLC25A5-AS1, SLC25A51, SLC25A53, SLC25A6, SLC26A10P, SLC26A11, SLC26A2, SLC26A4, SLC26A5, SLC26A6, SLC26A7, SLC27A1, SLC27A2, SLC27A3,
SLC27A4, SLC27A5, SLC27A6, SLC28A1, SLC28A2-AS1, SLC29A1, SLC29A2, SLC29A3, SLC2A1, SLC2A1-DT, SLC2A11, SLC2A13, SLC2A14, SLC2A3, SLC2A4, SLC2A4RG, SLC2A5, SLC2A6, SLC2A8, SLC2A9, SLC2A9-AS1, SLC30A1, SLC30A3, SLC30A4, SLC30A5,
SLC30A6, SLC30A6-DT, SLC30A7, SLC30A9, SLC31A1, SLC31A2, SLC33A1, SLC33A2, SLC35A1, SLC35A3, SLC35A4, SLC35A5, SLC35B1, SLC35B2, SLC35B3, SLC35B4, SLC35C1, SLC35D1, SLC35D2, SLC35D3, SLC35D4, SLC35E1, SLC35E2B, SLC35E3, SLC35E4,
SLC35F2, SLC35F5, SLC35F6, SLC35G2, SLC35H1, SLC36A1, SLC36A3, SLC36A4, SLC37A1, SLC37A2, SLC37A3, SLC37A4, SLC38A1, SLC38A10, SLC38A11, SLC38A12, SLC38A2, SLC38A2-AS1, SLC38A4-AS1, SLC38A6, SLC38A7, SLC38A9, SLC39A1, SLC39A10, SLC39A11,
SLC39A13, SLC39A14, SLC39A3, SLC39A6, SLC39A7, SLC39A8, SLC39A9, SLC3A2, SLC41A1, SLC41A2, SLC41A3, SLC41A3-AS1, SLC43A1, SLC43A2, SLC43A3, SLC44A1, SLC44A2, SLC44A4, SLC45A4, SLC45A4-AS1, SLC46A1, SLC46A3, SLC47A2, SLC48A1, SLC49A4,
SLC4A11, SLC4A1AP, SLC4A2, SLC4A3, SLC4A4, SLC4A5, SLC4A7, SLC4A8, SLC4A8-AS1, SLC50A1, SLC51A, SLC51B, SLC52A2, SLC5A10, SLC5A2, SLC5A3, SLC5A4-AS1, SLC5A6, SLC60A1, SLC60A2, SLC60A2-DT, SLC60A2P1, SLC61A1, SLC66A1, SLC66A2,
SLC66A3, SLC67A2, SLC68A1, SLC6A12, SLC6A13, SLC6A14, SLC6A16, SLC6A17-AS1, SLC6A20, SLC6A4, SLC6A6, SLC6A9, SLC71A1, SLC71A2, SLC71A3P, SLC75A1, SLC7A1, SLC7A11, SLC7A2, SLC7A5, SLC7A5P1, SLC7A6, SLC7A6OS, SLC7A7, SLC7A8,
SLC8A2, SLC8B1, SLC9A1, SLC9A3-OT1, SLC9A4, SLC9A5, SLC9A7, SLC9A7P1, SLC9A8, SLC9A9, SLC9B1, SLC9B2, SLC9D1, SLCO2A1, SLCO2B1, SLCO3A1, SLCO4A1, SLCO4C1, SLEAR, SLF1, SLF2, SLFN11, SLFN12L, SLFN13, SLFN5,
SLFNL1, SLIRP, SLIRP-OT1, SLIT1, SLIT3, SLITRK5, SLK, SLMAP, SLTM, SLU7, SLX4, SLX4IP, SLX9, SMAD1, SMAD2, SMAD3, SMAD3-AS1, SMAD4, SMAD5, SMAD5-AS1, SMAD6, SMAD7, SMAGP, SMAP1, SMAP2,
SMARCA2, SMARCA4, SMARCA5, SMARCAD1, SMARCAD1-DT, SMARCAL1, SMARCC1, SMARCC2, SMARCD1, SMARCD2, SMARCD3, SMARCE1, SMC1B, SMC2, SMC3, SMC4, SMC5, SMC6, SMCHD1, SMCO4, SMCR8, SMG1, SMG1P1, SMG1P3, SMG1P5,
SMG5, SMG6, SMG7, SMG7-AS1, SMG8, SMG9, SMIM10L1, SMIM12, SMIM13, SMIM14, SMIM14-DT, SMIM15, SMIM19, SMIM2-AS1, SMIM20, SMIM22, SMIM26, SMIM29, SMIM30, SMIM35, SMIM45, SMIM5, SMIM7, SMKR1, SMLR1,
SMNDC1, SMOC1, SMOX, SMPD1, SMPD2, SMPD3, SMPD4, SMPD4BP, SMPDL3A, SMTN, SMU1, SMUG1, SMURF2, SMYD1, SMYD2, SMYD3, SMYD4, SMYD5, SNAI1, SNAP23, SNAP25-AS1, SNAP29, SNAP47, SNAPC1, SNAPC2,
SNAPC3, SNAPC4, SNAPC5, SNAPIN, SNCB, SND1, SNED1, SNF8, SNHG1, SNHG10, SNHG11, SNHG12, SNHG15, SNHG16, SNHG17, SNHG19, SNHG20, SNHG21, SNHG25, SNHG26, SNHG28, SNHG29, SNHG3, SNHG31, SNHG32,
SNHG33, SNHG4, SNHG5, SNHG7, SNHG8, SNIP1, SNN, SNORA13, SNORA14B, SNORA16A, SNORA21, SNORA24, SNORA26, SNORA37, SNORA48, SNORA50C, SNORA57, SNORA60, SNORA70B, SNORA74C-1, SNORA74D, SNORA78, SNORA7A, SNORA80B, SNORA9,
SNORC, SNORD101, SNORD104, SNORD115-11, SNORD115-22, SNORD115-23, SNORD115-32, SNORD118, SNORD121B, SNORD12C, SNORD13, SNORD13P3, SNORD14C, SNORD15A, SNORD16, SNORD17, SNORD18A, SNORD2, SNORD25, SNORD26, SNORD27, SNORD28, SNORD30, SNORD35B, SNORD3J,
SNORD42B, SNORD43, SNORD45C, SNORD46, SNORD48, SNORD49A, SNORD54, SNORD55, SNORD58A, SNORD58B, SNORD59A, SNORD60, SNORD65C, SNORD84, SNORD95, SNRK, SNRNP200, SNRNP25, SNRNP27, SNRNP35, SNRNP40, SNRNP48, SNRNP70, SNRPA, SNRPA1,
SNRPA1-DT, SNRPB, SNRPB2, SNRPC, SNRPD1, SNRPD2, SNRPD3, SNRPE, SNRPF, SNRPF-DT, SNRPG, SNRPN, SNTA1, SNTB1, SNTB2, SNTG1, SNTG2, SNU13, SNUPN, SNURF, SNW1, SNX1, SNX10, SNX10-AS1, SNX11

Factor: BCL6 (BCL6 transcription repressor)
